# clathrin light chain binding (GO:0032051)

Organism: Homo sapiens
Source: miEAA, GO Annotations indirect mature

microRNAs (130):
hsa-let-7e-5p hsa-miR-1-3p hsa-miR-106a-5p hsa-miR-106b-5p hsa-miR-1225-3p hsa-miR-1236-3p hsa-miR-127-5p hsa-miR-128-3p hsa-miR-130b-5p hsa-miR-1343-3p hsa-miR-138-2-3p hsa-miR-150-5p hsa-miR-155-5p hsa-miR-16-5p hsa-miR-17-5p hsa-miR-181a-2-3p hsa-miR-186-3p hsa-miR-1915-3p hsa-miR-193b-3p hsa-miR-195-3p hsa-miR-199a-5p hsa-miR-204-3p hsa-miR-20a-5p hsa-miR-20b-5p hsa-miR-210-5p
hsa-miR-23a-3p hsa-miR-27b-3p hsa-miR-301a-5p hsa-miR-301b-5p hsa-miR-302a-3p hsa-miR-302b-3p hsa-miR-302c-3p hsa-miR-302d-3p hsa-miR-302e hsa-miR-335-5p hsa-miR-340-3p hsa-miR-3660 hsa-miR-372-3p hsa-miR-373-3p hsa-miR-376a-5p hsa-miR-377-3p hsa-miR-381-3p hsa-miR-382-5p hsa-miR-3918 hsa-miR-3928-5p hsa-miR-3943 hsa-miR-4254 hsa-miR-4286 hsa-miR-4308 hsa-miR-4326
hsa-miR-4437 hsa-miR-4526 hsa-miR-4646-5p hsa-miR-4674 hsa-miR-4685-5p hsa-miR-4731-5p hsa-miR-4747-5p hsa-miR-4753-3p hsa-miR-4768-5p hsa-miR-484 hsa-miR-485-3p hsa-miR-487a-3p hsa-miR-493-5p hsa-miR-4999-3p hsa-miR-503-5p hsa-miR-504-5p hsa-miR-505-5p hsa-miR-5089-5p hsa-miR-512-3p hsa-miR-5196-5p hsa-miR-519d-3p hsa-miR-520a-3p hsa-miR-520b-3p hsa-miR-520c-3p hsa-miR-520d-3p
hsa-miR-520e-3p hsa-miR-520f-3p hsa-miR-520g-3p hsa-miR-520h hsa-miR-526b-3p hsa-miR-539-3p hsa-miR-543 hsa-miR-544a hsa-miR-5589-5p hsa-miR-574-3p hsa-miR-6072 hsa-miR-615-3p hsa-miR-619-5p hsa-miR-636 hsa-miR-640 hsa-miR-642a-3p hsa-miR-642b-3p hsa-miR-6506-5p hsa-miR-6515-3p hsa-miR-6719-3p hsa-miR-6730-3p hsa-miR-6732-3p hsa-miR-6742-3p hsa-miR-6747-3p hsa-miR-6752-3p
hsa-miR-6758-3p hsa-miR-6764-5p hsa-miR-6778-3p hsa-miR-6780a-3p hsa-miR-6783-3p hsa-miR-6791-3p hsa-miR-6801-3p hsa-miR-6806-3p hsa-miR-6809-3p hsa-miR-6810-3p hsa-miR-6817-3p hsa-miR-6827-3p hsa-miR-6829-3p hsa-miR-6833-3p hsa-miR-6836-3p hsa-miR-6837-5p hsa-miR-6852-5p hsa-miR-6873-3p hsa-miR-6881-3p hsa-miR-6891-3p hsa-miR-7108-3p hsa-miR-7110-3p hsa-miR-7111-3p hsa-miR-760 hsa-miR-7977
hsa-miR-877-3p hsa-miR-92a-3p hsa-miR-93-5p hsa-miR-939-3p hsa-miR-99a-3p
